Set: PMC8438179-DataSheet2.xlsx-TSA Up NeuroCoV Vs IIH TcMeta-Unnamed 1
Species: Homo sapiens
Database: Enrichr library Rummagene signatures
Study: PMC8438179
Set type: gene sets mined from supplementary tables of open-access papers
Resource: https://rummagene.com/

Labelled up (44):
- HBB (hemoglobin subunit beta)
- CSRP1 (cysteine and glycine rich protein 1)
- DSTN (destrin, actin depolymerizing factor)
- CALM1 (calmodulin 1)
- NPC1 (NPC intracellular cholesterol transporter 1)
- IL2RG (interleukin 2 receptor subunit gamma)
- SH3GLB2 (SH3 domain containing GRB2 like, endophilin B2)
- PRDM2 (PR/SET domain 2)
- TUBA4A (tubulin alpha 4a)
- DGKZ (diacylglycerol kinase zeta)
- PHKG2 (phosphorylase kinase catalytic subunit gamma 2)
- GADD45B (growth arrest and DNA damage inducible beta)
- CYLD (CYLD lysine 63 deubiquitinase)
- NHERF1 (NHERF family PDZ scaffold protein 1)
- GNAI2 (G protein subunit alpha i2)
- IDH2 (isocitrate dehydrogenase (NADP(+)) 2)
- COX6A1 (cytochrome c oxidase subunit 6A1)
- TUBA1A (tubulin alpha 1a)
- MVP (major vault protein)
- BTG2 (BTG anti-proliferation factor 2)
- DNAJB1 (DnaJ heat shock protein family (Hsp40) member B1)
- CORO1A (coronin 1A)
- BNIP3L (BCL2 interacting protein 3 like)
- MGST3 (microsomal glutathione S-transferase 3)
- CTSW (cathepsin W)
- NDUFV1 (NADH:ubiquinone oxidoreductase core subunit V1)
- STK38 (serine/threonine kinase 38)
- VAT1 (vesicle amine transport 1)
- JUNB (JunB proto-oncogene, AP-1 transcription factor subunit)
- RAB11FIP1 (RAB11 family interacting protein 1)
- OSTF1 (osteoclast stimulating factor 1)
- CYFIP2 (cytoplasmic FMR1 interacting protein 2)
- ST3GAL5 (ST3 beta-galactoside alpha-2,3-sialyltransferase 5)
- TYROBP (transmembrane immune signaling adaptor TYROBP)
- HSPA1A (heat shock protein family A (Hsp70) member 1A)
- CITED2 (Cbp/p300 interacting transactivator with ED-rich tail 2)
- MDH1 (malate dehydrogenase 1)
- G6PD (glucose-6-phosphate dehydrogenase)
- PRR5L (proline rich 5 like)
- FAM117A (family with sequence similarity 117 member A)
- CLIC3 (CLIC family member 3)
- SPTAN1 (spectrin alpha, non-erythrocytic 1)
- PBXIP1 (PBX homeobox interacting protein 1)
- HBD (hemoglobin subunit delta)
